response to amino acid starvation
Rattus norvegicus, Gene Ontology annotations

Any process that results in a change in state or activity of a cell or an organism (in terms of movement, secretion, enzyme production, gene expression, etc.) as a result of deprivation of amino acids.

Identifier: GO:1990928
Parent terms: is a response to starvation
Child terms with annotated genes: cellular response to amino acid starvation (58)
Aspect: biological process
Evidence codes: IDA direct assay; IEA electronic annotation; IEP expression pattern; ISO sequence orthology; ISS sequence or structural similarity

Genes annotated directly (8):
- Eif2a (eukaryotic translation initiation factor 2A): involved in, IDA PMID:11500297
- Eif2ak4 (eukaryotic translation initiation factor 2 alpha kinase 4): involved in, ISO
- Eif2b1 (eukaryotic translation initiation factor 2B subunit alpha): involved in, IDA PMID:11500297
- Eif4ebp1 (eukaryotic translation initiation factor 4E binding protein 1): involved in, IDA PMID:11500297
- Larp1 (La ribonucleoprotein 1, translational regulator): involved in, IEA; ISO
- Pex2 (peroxisomal biogenesis factor 2): involved in, ISS; IEA; ISO
- Rpl17 (ribosomal protein L17): involved in, IEP PMID:7765311
- Rpl26 (ribosomal protein L26): involved in, IEP PMID:11500297

Further genes annotated to more specific terms (56):
- Atf2 (activating transcription factor 2)
- Atf3 (activating transcription factor 3)
- Atf4 (activating transcription factor 4)
- Atxn3 (ataxin 3)
- Becn1 (beclin 1)
- Castor1 (cytosolic arginine sensor for mTORC1 subunit 1)
- Cdkn1a (cyclin-dependent kinase inhibitor 1A)
- Depdc5 (DEP domain containing 5, GATOR1 subcomplex subunit)
- Eif2ak2 (eukaryotic translation initiation factor 2-alpha kinase 2)
- Eif2ak3 (eukaryotic translation initiation factor 2 alpha kinase 3)
- Eif2s1 (eukaryotic translation initiation factor 2 subunit alpha)
- Fas (Fas cell surface death receptor)
- Fblim1 (filamin binding LIM protein 1)
- Flcn (folliculin)
- Gcn1 (GCN1 activator of EIF2AK4)
- Gpr155 (G protein-coupled receptor 155)
- Hnrnpl (heterogeneous nuclear ribonucleoprotein L)
- Impact (impact RWD domain protein)
- Itfg2 (integrin alpha FG-GAP repeat containing 2)
- Kics2 (KICSTOR subunit 2)
- Kptn (kaptin (actin binding protein))
- Lars1 (leucyl-tRNA synthetase 1)
- Map1lc3a (microtubule-associated protein 1 light chain 3 alpha)
- Map3k5 (mitogen-activated protein kinase kinase kinase 5)
- Mapk1 (mitogen activated protein kinase 1)
- Mapk3 (mitogen activated protein kinase 3)
- Mapk8 (mitogen-activated protein kinase 8)
- Mios (meiosis regulator for oocyte development)
- Mtor (mechanistic target of rapamycin kinase)
- Nprl2 (NPR2-like, GATOR1 complex subunit)
- Nprl3 (NPR3-like, GATOR1 complex subunit)
- Prkch (protein kinase C, eta)
- Prkd1 (protein kinase D1)
- Rnf152 (ring finger protein 152)
- Rnf167 (ring finger protein 167)
- Rps25 (ribosomal protein s25)
- Rraga (Ras-related GTP binding A)
- Rragb (Ras-related GTP binding B)
- Rragc (Ras-related GTP binding C)
- Rragd (Ras-related GTP binding D)
- Samtor (S-adenosylmethionine sensor upstream of mTORC1)
- Sar1a (secretion associated, Ras related GTPase 1A)
- Sar1b (secretion associated, Ras related GTPase 1B)
- Seh1l (SEH1-like nucleoporin)
- Sesn1 (sestrin 1)
- Sesn2 (sestrin 2)
- Sesn3 (sestrin 3)
- Sh3glb1 (SH3 domain -containing GRB2-like endophilin B1)
- Slc38a2 (solute carrier family 38, member 2)
- Szt2 (SZT2 subunit of KICSTOR complex)
- Tfeb (transcription factor EB)
- Trim32 (tripartite motif-containing 32)
- Ucp2 (uncoupling protein 2)
- Ulk1 (unc-51 like autophagy activating kinase 1)
- Wdr24 (WD repeat domain 24)
- Wdr59 (WD repeat domain 59)
